TINAG (Homo sapiens): relations recorded in MSigDB transcription factor motif sets

TINAG has its expression controlled by AR; ESR1; HNF1A; JUN; MAFG; NFE2; NFE2L1; PBX1.